death domain binding (GO:0070513)
Mus musculus, miEAA, GO Annotations indirect mature

microRNAs (17):
mmu-miR-466d-5p, mmu-miR-691, mmu-miR-30e-5p, mmu-miR-3074-5p, mmu-miR-124-3p, mmu-miR-429-3p, mmu-miR-155-5p, mmu-miR-466k, mmu-miR-1969, mmu-miR-200b-3p, mmu-miR-200c-3p, mmu-miR-374b-5p, mmu-miR-466l-5p, mmu-miR-5124a, mmu-miR-466i-5p, mmu-miR-3473c, mmu-miR-369-3p
